Organism: Saccharomyces cerevisiae S288C
Source: Saccharomyces Genome Database phenotype annotations

Genes whose perturbation gives this phenotype (1):
- RAS2 (Ras family GTPase RAS2): reduction of function, classical genetics PMID:9228053

Phenotype: resistance to chemicals: increased (formamide)
Parent terms: is a resistance to chemicals: increased
